Organism: Sus scrofa
Source: miEAA, miRBase Seed family mature

microRNAs (1):
ssc-miR-208b

microRNA set: UAAGACG
